GO Biological Process GeneRIF Predicted zscore
Organism: Drosophila melanogaster
Source: FlyEnrichr
Each entry lists genes predicted for the term from their co-expression with genes already linked to it.

Src42A, pod1, Lam, pzg, kuz, nito (reproductive structure development (GO:0048608))
ADD1 (ribonucleoprotein complex assembly (GO:0022618))
CoRest, Caf1-55, wls, polo, pnut (ribonucleoprotein complex export from nucleus (GO:0071426))
Dis3 (ribosomal large subunit biogenesis (GO:0042273))
nito, Nup154, Dis3, rig, mu2, PolG1 (ribosomal protein import into nucleus (GO:0006610))
Prp19, Bub3, Dis3, ball, thoc5, asun (ribosome assembly (GO:0042255))
Phf7, RNaseZ, scny, pds5, Tis11, PolG1 (ribosome biogenesis (GO:0042254))
drosha, pins, BubR1, Chro, nito, CoRest, Ino80 (ring gland development (GO:0035271))
Wnt5, ed, fz, S6kII, aPKC, emc, sdk, AGO1 (signal peptide processing (GO:0006465))
p53, hay, SoYb, CSN3, Art1, Cpsf100, Abp1 (signal transduction in response to DNA damage (GO:0042770))
FLASH, ADD1, Marcal1, CycD, CoRest, RecQ5, mu2 (sister chromatid segregation (GO:0000819))
Bub3, Caf1-55, Prp19, BubR1, ball, Gen, Prp40, thoc5 (snRNA 3'-end processing (GO:0034472))
BubR1, CoRest (snRNA export from nucleus (GO:0006408))
Dis3, CoRest (snRNA processing (GO:0016180))
hay, CoRest, Su(var)205, SoYb, pins (snRNA transcription (GO:0009301))
Prp40, Caf1-55 (snRNA transcription by RNA polymerase II (GO:0042795))
Prp40 (snRNA transcription by RNA polymerase III (GO:0042796))
CoRest, Ote, CycD, Ran, rig (spermatid development (GO:0007286))
CoRest, Ote, CycD, Ran, rig (spermatogenesis (GO:0007283))
CoRest, CycD, Art1 (spindle localization (GO:0051653))
Prp40, Su(var)205, CoRest (spliceosomal snRNP assembly (GO:0000387))
Rok, l(2)gl, mys, sl, hop (stem cell population maintenance (GO:0019827))
Incenp, Ote (strand invasion (GO:0042148))
Lam, Wnt5, kuz, Trf2, Ino80 (symmetric cell division (GO:0098725))
BubR1, Cap-D2, Chro, Ino80, Spc105R, pzg, CoRest (symmetric stem cell division (GO:0098724))
Art1, Mcm10, CycD (tRNA catabolic process (GO:0016078))
Art1, Mcm10, CycD (tRNA metabolic process (GO:0006399))
Nup154, Dis3, feo, Sym, pav (tRNA processing (GO:0008033))
Bub3, ball, His2Av, Gen, Prp19, BubR1 (telomere capping (GO:0016233))
Incenp (termination of RNA polymerase II transcription (GO:0006369))
BubR1 (threonine catabolic process (GO:0006567))
Sas-4 (transcription by RNA polymerase I (GO:0006360))
ball, Gen, Prp19, BubR1, Incenp (transcription by RNA polymerase II (GO:0006366))
ball, vimar, pav, BubR1 (transcription by RNA polymerase III (GO:0006383))
Dd (transcription initiation from RNA polymerase II promoter (GO:0006367))
Nup154, pds5 (translational initiation (GO:0006413))
ADD1, Ino80, pzg, nito, Chro, chif, mnb, kug (tyrosine phosphorylation of STAT protein (GO:0007260))
Lam, Akap200, sqd, BubR1, Vang, Spc105R (zonula adherens maintenance (GO:0045218))
